Set: GOBP_RESPONSE_TO_CORTICOSTEROID
Species: Mus musculus
Database: MSigDB 2026.2.Mm, GO biological process
Description: response to corticosteroid
Exact source: GO:0031960

Members (180):
Aanat, Abca3, Abcc1, Acsbg1, Adam9, Agl, Agtr1a, Agtr1b, Agtr2, Agxt, Alad, Aldh3a1, Alpl, Anxa1, Aqp1, Areg, Ass1, Atp5f1a, Avpr1a, Bche, Bcl2, Bmp4, Bmp6, Cad, Calcr,
Calm1, Calm2, Calm3, Card9, Cartpt, Casp3, Casp9, Ccl2, Ccnd1, Cdo1, Cflar, Cldn1, Comt, Cpe, Cpn1, Cps1, Crh, Csn1s1, Ctsl, Cxcl2, Cyba, Cybb, Ddit4, Dusp1, Edn1,
Eif4e, Eif4ebp1, Ep300, Ephx1, Epo, Errfi1, Etnppl, Fam107a, Fas, Fbxo32, Fkrp, Fos, Fosb, Fosl2, Foxo1, Foxo3, Gba1, Gdnf, Ghrhr, Ghsr, Gkn2, Glb1, Got1, Gper1, Gpr83,
Gsk3a, Gsk3b, Gstp1, Hcn2, Hdac6, Hdac8, Hmgb1, Hmgcs2, Hnmt, Hnrnpu, Hsd11b2, Hspd1, Htr7, Ifnb1, Igfbp2, Il10, Il17a, Il1rn, Il6, Inhba, Isl1, Jak2, Klf9, Lcat, Map2k1,
Mdk, Mettl21c, Mir155, Mir21a, Mstn, mt-Nd3, Myod1, Nefl, Neurod1, Npas4, Nr3c1, Nr3c2, Ntrk3, Oxt, Pappa, Pck1, Pck2, Pcna, Pdcd7, Pdx1, Pf4, Pik3ca, Pik3r1, Por, Prkn,
Ptgds, Ptpru, Rest, Rpl27, Rpl32, Rps6kb1, Rxra, S100b, Scgb1a1, Scnn1a, Scnn1b, Scnn1g, Serpinf1, Sgk1, Slc12a3, Slco1b2, Slit2, Slit3, Smyd3, Sox30, Sstr2, Sstr4, Sstr5, Star, Stc1,
Stk39, Sult1a1, Tat, Tbx2, Tbx21, Tdo2, Tgfb1, Tnf, Trh, Trim63, Ube2l3, Ucn, Ucn3, Ucp2, Ucp3, Ugt1a1, Ugt1a2, Ugt1a6a, Ugt1a6b, Ugt1a7c, Ugt1a8, Ugt1a9, Usp8, Wnk4, Zfp36,
Zfp36l1, Zfp36l2, Zfp747, Zfp747l1, Zfp764
